Organism: Rattus norvegicus
Source: Rat Genome Database disease ontology annotations
Evidence codes: ISO sequence orthology; ISS sequence or structural similarity

Genes annotated directly (1):
- Opn1mw (opsin 1, medium wave sensitive): ISO from CTD; ISO from ClinVar; ISO from OMIM; 1 more

Disease: blue cone monochromacy
An achromatopsia that is characterized by severely impaired color discrimination, low visual acuity, nystagmus, photophobia due to the absence of functional long wavelength-sensitive and medium wavelength-sensitive cones in the retina and has material basis in alteration in the red (OPN1LW) and green (OPN1MW) visual pigment gene cluster on chromosome Xq28 or in the locus control region for the red and green pigment genes, located adjacent to and 5-prime of the pigment gene cluster.
Identifier: DOID:0050679
Synonyms: BCM; blue cone monochromatism; color blindness blue mono cone monochromatic type; CONE MONOCHROMATISM
Parent terms: is a X-linked recessive disease; is a achromatopsia
